GO term: acetylcholine receptor activity
Species: Canis lupus familiaris
Database: Gene Ontology annotations
Description: Combining with an acetylcholine receptor ligand and transmitting the signal from one side of the membrane to the other to initiate a change in cell activity.
Identifier: GO:0015464
Parent terms: is a transmembrane signaling receptor activity; is a postsynaptic neurotransmitter receptor activity
Child terms with annotated genes: G protein-coupled acetylcholine receptor activity (7)
Aspect: molecular function
Evidence codes: IBA biological aspect of ancestor; IEA electronic annotation

Genes annotated directly (7):
- ANXA9 (annexin A9): enables, IEA
- CHRNA2 (cholinergic receptor nicotinic alpha 2 subunit): contributes to, IBA | enables, IEA
- CHRNA4 (cholinergic receptor nicotinic alpha 4 subunit): contributes to, IBA; IEA | enables, IEA
- CHRNA5 (cholinergic receptor nicotinic alpha 5 subunit): contributes to, IBA | enables, IEA
- CHRNA7 (cholinergic receptor nicotinic alpha 7 subunit): enables, IEA
- CHRNB1 (cholinergic receptor nicotinic beta 1 subunit): contributes to, IEA
- CHRNB2 (cholinergic receptor nicotinic beta 2 subunit): enables, IEA

Genes annotated directly: contributes to, IBA (4):
CHRNA1 CHRNA3 CHRNA6 CHRNB3

Further genes annotated to more specific terms (7):
- CHRM1 (cholinergic receptor muscarinic 1)
- CHRM2 (cholinergic receptor muscarinic 2)
- CHRM3 (cholinergic receptor muscarinic 3)
- CHRM4 (cholinergic receptor muscarinic 4)
- CHRM5 (cholinergic receptor muscarinic 5)
- HRH3 (histamine receptor H3)
- HRH4 (histamine receptor H4)
